Organism: Xenopus tropicalis
Source: Alliance of Genome Resources disease annotations
Evidence codes: IEA electronic annotation

Associated genes (1):
- mrps23 (mitochondrial ribosomal protein S23): implicated via orthology, IEA based on MRPS23 (Hsa)

Disease: combined oxidative phosphorylation deficiency 46
A combined oxidative phosphorylation deficiency that has material basis in homozygous or compound heterozygous mutation in the MRPS23 gene on chromosome 17q22.
Identifier: DOID:0112115
Synonyms: COXPD46; MRPS23-related condition
Parent terms: is a autosomal recessive disease; is a combined oxidative phosphorylation deficiency
